Transcription factor: ARX (aristaless related homeobox)
Species: Homo sapiens
Database: ChEA3 tissue library, endocrine glands
Content: genes co-expressed with the factor in samples of this tissue

Co-expressed genes (300):
OR52N4, PTGER4P2, IPPKP1, RP11-748L13.7, U66059.29, PSMD8P1, RP11-126O22.9, RP1-56K13.6, PRSS59P, POTEB, RP11-748L13.2, RP11-813P10.2, AC004980.8, CCR12P, SAGE4P, MTND4P5, FABP5P1, CTD-2528L19.3, RP11-83M16.1, CTD-3107M8.1, TEDDM2P, OR5F1, PRR25, OR1K1, CBX1P3,
RP4-654H19.2, MTND1P27, RP11-777B9.4, RP11-550C4.4, KRTAP10-6, EIF4BP8, RPS20P5, RP11-169K17.2, OR7E104P, LLNLR-271C9.1, CIR1P1, TMEM270, BTF3L4P4, RP4-603I14.3, RP11-417J1.3, RP11-368J22.2, GABRB1, DRD5, SPCS2P1, RPL37P1, RP11-401N16.2, CBX1P1, PPIAP27, SP3P, MIX23P1,
AC108448.2, AC133141.1, RP11-453D16.2, CH17-8C20.5, RPL35AP32, RP11-404P21.8, RNASE13, RP11-380G5.3, RP11-49G2.4, RP11-486O13.3, RPL17P26, SNRPGP10, RP11-167N24.3, TWIST2, RP11-432F4.2, RPSAP66, CFL1P6, DQX1, CALHM5, RP11-365H23.1, HNRNPA1P65, AGGF1P8, TXNDC2, RP11-8P13.1, ADH5P4,
RP4-725G10.3, RHBDF1P1, NIFKP3, BOLA2P2, RPL37AP1, OSTCP1, RP11-172F4.2, RPS18P6, GS1-21A4.2, RPS27AP2, CTD-2515H24.1, NTSR1, ADAM8, RPL12P15, MTND4P4, TSGA10IP, BOLA3P3, RAD23BP1, RP1-140K8.2, RPL17P25, AC004129.9, SPDYE19P, RPL36AP29, RP11-752P2.2, SYCE2,
CTB-31N19.4, TSSK6, PPIAP23, CYP2AB1P, MUCL1, RDH14, RPGR, PABIR1, AC080125.1, RPS3AP43, MATN4, RP4-781L3.1, RPL7AP3, GPR63, RP11-298C3.2, ZNF92, RPL5P14, MYL12BP1, ALMS1P1, RP11-20I20.1, SAMM50, SMIM12, RP11-629F19.1, VWA3B, PFN4,
CNGA4, TTLL2, AC109829.2, AC008810.1, AL135745.1, NUP210L, RPL35P4, AF121897.4, LRRC71, MEX3A, PGM2, SYT3, PI3, ZNF426, PMCHL1, WASHC2FP, RP11-510M2.7, RTN4IP1, RP11-520H14.1, RP11-21G15.1, HENMT1, RP11-318A15.7, HNRNPA3P7, EYS, RP11-342F17.2,
RP11-221H10.2, RPL37AP8, GXYLT1P5, NPM1P31, AC138517.6, NXNL1, LAMTOR3P2, SPDYE9, RP11-390F4.2, DYNLT4, RP11-364M6.1, ANXA8, RP11-8J23.1, BLK, OR7A17, RP11-305L7.5, CDC7, OTOG, JPH4, RPS3AP14, GNPDA2, RP11-70F11.2, RP11-379B18.1, EXO5, RPL6P8,
CTD-2207O23.10, PFN1P11, NXPE4, DNAJC19P1, RP11-398J16.1, WASHC2EP, NFE2L3P1, RPL21P42, RP11-2C24.9, FAM241B, FAM169BP, SNAPC5, CD79A, TRIM27, RP11-603J24.7, SAC3D1, IL17RB, GDPD2, MLC1, ASB10, RP11-407P18.1, SOX8, TLCD5, RAET1E, GATA4,
CTC-329H14.1, MYO16, CARM1LP, RPS11P6, EID2B, PDSS1, RP11-728C8.1, FOXH1, UBE2J2, SNX24, CCDC82, RNF25, RP11-438L7.3, PRDM14, RPL35P2, UBE2V1P2, CTD-3214H19.12, GAPDHP24, OR8S1, YWHAZP3, RPL5P32, ACP3, TTC41P, CELA2A, RP11-360D2.2,
VDAC1P4, DCP1B, RP11-262D11.2, ARF5, MAP1A, AC009302.2, RPL9P18, AC073551.1, RP11-165H4.2, RP11-126D17.1, USP45, HNRNPA1P56, RNF223, CFL1P4, VWDE, CLDN10, REXO1L6P, RP11-203I2.2, AC010412.1, AC022405.1, MND1, ZNF581, KRT18P60, CTC-444N24.9, SNAI2,
RP11-158C21.2, CTD-2302E22.1, NUBP1, CPHL1P, SRD5A2, AC092106.1, WRAP73, CORO2B, RPSAP46, SLC35E1P1, RP11-219G10.1, C8orf58, ANKRD13C-DT, IL3RA, RPS19P1, RSBN1, RP11-849F2.10, PCDHGA1, RP3-347M6.1, CTD-3105H18.14, RP11-24M17.3, SETMAR, AC107982.4, ACTG2, RPL37P15,
PEMT, PIANP, TSPAN6, RP11-400K9.1, RP11-83M16.3, ZMAT5, RP11-269M20.1, SC22CB-1E7.1, SEMA5A, HTR7P1, LRRC17, SRPRB, TMEM191C, SSX5, RP11-809N15.3, INAFM1, GLB1L3, PYY, RP11-481H12.1, TMEM191B, LACTB2, CTC-550B14.1, CIRSR, RP11-111H13.1, RP11-234N17.1
